Organism: Drosophila melanogaster
Source: Alliance of Genome Resources curated wild-type expression

Genes expressed here (1):
- Dfd (Deformed): (adult stage, in situ reporter) PMID:34473057

Structure: adult mandibular neuromere
Neuromere of the adult gnathal ganglion that develops from the larval mandibular neuromere. It is located anterior to the maxillary and labial neuromeres, but segmental architecture is less well defined in the adult.
Identifier: FBbt:00007159
Parent terms: is a adult gnathal neuromere; part of adult mandibular segment
